GO0050920 regulation of chemotaxis
Homo sapiens, miEAA, miRWalk GO mature

microRNAs (18):
hsa-miR-140-5p, hsa-miR-192-5p, hsa-miR-150-5p, hsa-let-7a-5p, hsa-miR-204-5p, hsa-miR-26b-5p, hsa-miR-224-5p, hsa-miR-218-5p, hsa-miR-96-5p, hsa-miR-331-3p, hsa-miR-34a-5p, hsa-miR-215-5p, hsa-miR-146a-5p, hsa-miR-375-3p, hsa-miR-103a-3p, hsa-miR-20b-5p, hsa-miR-16-5p, hsa-let-7b-5p
